Organism: Candida albicans SC5314
Source: Gene Ontology annotations
Aspect: molecular function
Evidence codes: IGI genetic interaction; IMP mutant phenotype

Genes annotated directly (1):
- SIT1 (siderophore transporter): enables, IGI with SGD:S000000791, SGD:S000005518, SGD:S000001039, SGD:S000001032 PMID:12183576; IGI with CGD:CAL0003834, CGD:CAL0003776 PMID:12060662; IGI with SGD:S000000791, SGD:S000004662, SGD:S000005518, SGD:S000001032 PMID:11562378; IMP PMID:12183576; 1 more

GO term: ferrichrome transmembrane transporter activity
Enables the directed movement of a ferrichrome from one side of a membrane to the other. Ferrichromes are any of a group of growth-promoting Fe(III) chelates formed by various genera of microfungi. They are homodetic cyclic hexapeptides made up of a tripeptide of glycine (or other small neutral amino acids) and a tripeptide of an N'acyl-N4-hydroxy-L-ornithine.
Identifier: GO:0042929
Parent terms: is a siderophore-iron transmembrane transporter activity
